SEC14L1
Homo sapiens, miEAA, NPInter mature

microRNAs (11):
- hsa-miR-3122
- hsa-miR-891b
- hsa-miR-320b
- hsa-miR-10b-3p
- hsa-miR-320d
- hsa-miR-708-3p
- hsa-miR-320a-3p
- hsa-miR-1203
- hsa-miR-320c
- hsa-miR-532-3p
- hsa-miR-18a-3p
